Organism: Homo sapiens
Source: DisGeNET, all sources
Class: Disease or Syndrome

Score below 0.1, mostly text-mined (32):
- NR4A2 (nuclear receptor subfamily 4 group A member 2)
- IL1B (interleukin 1 beta)
- TNF (tumor necrosis factor)
- ADORA2A (adenosine A2a receptor)
- ANG (angiogenin)
- APOB (apolipoprotein B)
- BAX (BCL2 associated X, apoptosis regulator)
- BCL2 (BCL2 apoptosis regulator)
- CD38 (CD38 molecule)
- CRH (corticotropin releasing hormone)
- CSF3R (colony stimulating factor 3 receptor)
- F2 (coagulation factor II, thrombin)
- HLA-B (major histocompatibility complex, class I, B)
- IL1A (interleukin 1 alpha)
- IL2 (interleukin 2)
- IL6 (interleukin 6)
- CXCL8 (C-X-C motif chemokine ligand 8)
- MMP12 (matrix metallopeptidase 12)
- OSM (oncostatin M)
- RELB (RELB proto-oncogene, NF-kB subunit)
- RNASE1 (ribonuclease A family member 1, pancreatic)
- RPS19 (ribosomal protein S19)
- CCL2 (C-C motif chemokine ligand 2)
- SPR (sepiapterin reductase)
- THBS1 (thrombospondin 1)
- TNFRSF25 (TNF receptor superfamily member 25)
- ADAM15 (ADAM metallopeptidase domain 15)
- SOCS3 (suppressor of cytokine signaling 3)
- TNFSF15 (TNF superfamily member 15)
- PRG4 (proteoglycan 4)
- IL33 (interleukin 33)
- LACC1 (laccase domain multifunctional purine nucleosidase 1)

Disease: inflammatory joint disease
UMLS: C0683381
